# PMC7789255 F1

Organism: Homo sapiens
Source: Enrichr library PFOCR Pathways 2023
Set type: genes read from a pathway figure of a published paper
Resource: https://pfocr.wikipathways.org/

Genes (13):
RET, RDH10, CYP26C1, CYP26B1, LIN28B, ZBTB16, REC8, CRABP2, RDH11, CRABP1, GDNF, LRAT, CYP26A1

Study: PMC7789255
